DNMT1
Homo sapiens, miEAA, NPInter precursor

microRNAs (4):
hsa-mir-101-1 hsa-mir-1260b hsa-mir-148a hsa-mir-26a-1
